UCK2 (Homo sapiens): relations recorded in curated interaction databases

UCK2 interacts with AAR2 (BioGRID) [PMID 28515276]; AKT1 (BioGRID) [PMID 24462114]; ARMC8 (BioGRID) [PMID 29911972]; BRD1 (BioGRID) [PMID 31753913]; C9orf78 (BioGRID) [PMID 35241646]; CACNG4 (BioGRID) [PMID 33961781]; CACNG7 (BioGRID) [PMID 33961781]; CCDC8 (BioGRID) [PMID 24711643]; CCNF (BioGRID) [PMID 36114006]; CDC42 (BioGRID) [PMID 31871319]; CFTR (IntAct) [PMID 36012204]; CLEC16A (BioGRID) [PMID 36538041]; CUL3 (BioGRID) [PMID 35563538]; DCAF6 (BioGRID) [PMID 33961781]; DLD (IntAct/BioGRID) [PMID 29128334]; EGFR (BioGRID) [PMID 24797263]; F2RL1 (BioGRID) [PMID 33961781]; FBXO6 (BioGRID) [PMID 22268729]; GPR45 (BioGRID) [PMID 33961781]; HNRNPH1 (BioGRID) [PMID 26760575]; IAH1 (IntAct/BioGRID) [PMID 28514442, 33961781]; LRRK2 (IntAct) [PMID 31046837]; MAEA (BioGRID) [PMID 33961781]; MED20 (BioGRID) [PMID 33961781]; MFSD4A (BioGRID) [PMID 33961781].
UCK2 interacts with NEK6 (IntAct) [PMID 17353931]; OPALIN (BioGRID) [PMID 33961781]; PHB1 (BioGRID) [PMID 27025967]; PIH1D1 (BioGRID) [PMID 28515276]; PLD6 (BioGRID) [PMID 35007762]; PLEKHA4 (BioGRID) [PMID 31091453]; PROKR1 (BioGRID) [PMID 33961781]; RHOF (BioGRID) [PMID 31871319]; RMDN3 (BioGRID) [PMID 33961781]; RMND5B (IntAct/BioGRID) [PMID 27173435]; SPRTN (BioGRID) [PMID 33567341]; TIPARP (BioGRID) [PMID 35439318]; TMEM129 (BioGRID) [PMID 32614325]; TNFSF8 (BioGRID) [PMID 33961781]; TRIM25 (BioGRID) [PMID 29117863]; TRIM67 (BioGRID) [PMID 36215168]; TSC22D1 (IntAct) [PMID 17353931]; UBC (BioGRID) [PMID 16196087]; UCK1 (IntAct/BioGRID) [PMID 28514442, 31938050, 33961781]; UCKL1 (IntAct/BioGRID) [PMID 28514442, 33961781]; UPP1 (BioGRID) [PMID 22939629]; UPRT (IntAct/BioGRID) [PMID 26186194, 28514442, 33961781]; VARS2 (IntAct/BioGRID) [PMID 28514442, 33961781]; VCAM1 (IntAct) [PMID 22623428]; WDTC1 (BioGRID) [PMID 33961781].
UCK2 interacts with ZRANB1 (BioGRID) [PMID 35944360].